colorectal adenoma
Drosophila melanogaster, Alliance of Genome Resources disease annotations

An intestinal benign neoplasm that has material basis in epithelial tissue of glandular origin and is located in colon and located in rectum.

Identifier: DOID:0050860
Parent terms: is a intestinal benign neoplasm; is a adenoma; is a Colorectal Neoplasms
Evidence codes: IEA electronic annotation

Associated genes (23):
- Cyp12b2 (Cytochrome P450 12b2): implicated via orthology, IEA based on CYP24A1 (Hsa)
- bsk (basket): implicated via orthology, IEA based on MAPK8 (Hsa)
- Cyp12a4 (Cytochrome P450 12a4): implicated via orthology, IEA based on CYP24A1 (Hsa)
- Cyp12a5 (Cytochrome P450 12a5): implicated via orthology, IEA based on CYP24A1 (Hsa)
- CG13186 (uncharacterized protein): marker via orthology, IEA based on SELENOH (Hsa)
- Cyp12d1-d (Cytochrome P450 12d1 distal): implicated via orthology, IEA based on CYP24A1 (Hsa)
- CG15147 (uncharacterized protein): marker via orthology, IEA based on SELENOH (Hsa)
- Cyp12c1 (Cytochrome P450 12c1): implicated via orthology, IEA based on CYP24A1 (Hsa)
- Gpxl (Glutathione peroxidase-like): marker via orthology, IEA based on GPX3 (Hsa)
- ptc (patched): marker via orthology, IEA based on PTCH1 (Hsa)
- Cyp301a1 (Cytochrome P450 301a1): implicated via orthology, IEA based on CYP24A1 (Hsa)
- BthD (BthD selenoprotein): marker via orthology, IEA based on SELENOH (Hsa)
- Raf (Raf oncogene): marker via orthology, IEA based on RAF1 (Hsa)
- Diap2 (Death-associated inhibitor of apoptosis 2): marker via orthology, IEA based on BIRC7 (Hsa)
- Cyp12d1-p (Cytochrome P450 12d1 proximal): implicated via orthology, IEA based on CYP24A1 (Hsa)
- Cyp49a1 (Cytochrome P450 49a1): implicated via orthology, IEA based on CYP24A1 (Hsa)
- E(z) (Enhancer of zeste): marker via orthology, IEA based on EZH2 (Hsa)
- Sps1 (Selenophosphate synthetase 1): marker via orthology, IEA based on SEPHS2 (Hsa)
- Jra (Jun-related antigen): marker via orthology, IEA based on JUN (Hsa)
- CG30016 (uncharacterized protein): marker via orthology, IEA based on TTR (Hsa)
- Cyp12e1 (Cytochrome P450 12e1): implicated via orthology, IEA based on CYP24A1 (Hsa)
- Med (Medea): marker via orthology, IEA based on SMAD4 (Hsa)
- kay (kayak): marker via orthology, IEA based on FOS (Hsa)
